Organism: Homo sapiens
Source: ChEA3 tissue library, upper GI
Content: genes co-expressed with the factor in samples of this tissue

Co-expressed genes (300):
NPR1, ZNF106, AOX1, KLF9, VWF, NACC2, PLIN4, CBX7, C4A, C4B, SCARA5, DAAM2, CACNA1H, C3, MAMDC2, FKBP5, TACC1, TLN1, EPAS1, PRELP, GALNT15, GPX3, GSN, PALLD, LRP1,
ACTN2, SAMHD1, PKD1, HSPG2, LAMA2, GABRA5, JPH2, NT5DC3, FLNC, ITGA5, SORBS1, TNS1, KCNMA1, PGM5, NKD1, SVIL, ITGA7, DGCR8, TNXB, PRUNE2, KL, MAOA, INPP5A, LTBP2, PTGIS,
IGSF9B, PODN, ITPR1, MYOC, HMCN1, SYNPO2, AMOTL1, ABCC1, SMTN, RASSF3, ZBTB16, GAS6, MED13L, ALDH1B1, PYGB, CHRDL1, ANTXR2, MYH11, MEIS3P1, NRXN3, CRIM1, NIBAN1, INMT, PTPRS, PPP1R12B,
SORT1, TMTC1, IRAG1, LPP, KIF1C, HIPK3, MICAL2, CASZ1, SKI, ARPC3P1, ZBTB47, SETD3, EHBP1L1, PCDHGA12, FHL1, TMEM252, CLIC4, TRAK2, DES, ACTN1, OPN1SW, CPXM2, PPP1R12C, MAOB, AQP1,
AGL, DGKG, HSPB7, PTPRB, ADCY5, F8, ATL3, CNN1, C7, RP11-41L14.1, CCNL1, SUN2, PTGS1, SOD3, CCDC69, STON1, ASB2, UBR4, LTBP1, CDC42BPB, LONRF1, COL4A4, NOP53, VIT, FLNA,
SPEG, IL6ST, ITGAV, TMEM47, BLTP2, DOCK11, ARHGAP35, ANO2, PPTC7, IRS2, CSRP1, RP11-114M1.3, A4GALT, HLF, CMA1, RP11-47G11.2, EOGT, KMT2D, AOC3, ITGB3, PDK4, TENT5B, DMPK, AXL, LAMB2,
SFRP5, ASB5, RP11-541E12.1, MYO1C, CSPG4, PNPLA6, ARHGEF17, TGFBR2, RASL12, AC013264.1, EPHA7, HTR2B, TBC1D16, RP11-162P23.2, ESYT2, HSPB8, CCN5, SYDE2, JADE2, ARRDC4, NRP2, COL4A6, RP11-730A19.9, LAMC1, AHNAK,
RTL1, TIMP3, HRCT1, FYCO1, WWTR1, RP11-958N24.1, CDS2, XYLT1, SLC1A7, AC096949.1, ADARB1, SH3D19, RP11-701H24.9, MFGE8, RP11-6B6.3, FBXO32, NXPH3, EEF1A1P11, PRICKLE2, PKP4, PPP1CB, DYNC1H1, ATP1A2, CTIF, COL12A1,
DPP9, ADCY9, ADAMTS15, MYZAP, NRROS, RHOB, PCDHGB1, KLHL38, SPECC1L, CASQ2, CILP, RP13-36G14.3, LDB3, SPSB1, MCM9, MTURN, VPS13D, NTN1, TAGLN, KANK2, PIP5K1C, RBMX, DYSF, CHPF2, PER3,
FGL2, IGF2R, SIGLEC1, TPM2, SIAE, RYR2, GXYLT1P3, ADH1B, FNBP1, AGAP7P, AHNAK2, ADCY3, CAMTA2, ZNF75A, MBNL1, MARF1, ITGA1, UBE4B, PLN, MAPK11, PDE3A, TEAD1, ARHGAP10, ATP5PBP5, C3orf70,
HCRTR1, AKAP13, CIDEC, RABGGTB, COL8A2, EIF4EBP2, MT1JP, PCDHGB7, DDX39B, RP11-545A16.3, CSKMT, CAVIN1, KLHL21, FBLN2, SORBS2, BLTP3A, PIK3R1, DAQB-331I12.15, PCDHGC5, KLF13, ACACB, ATP2B4, GPR150, CSNK2A3, PCNX1,
FBXO31, HUWE1, CST5, CYP4Z1, ITPKB, ABCA1, DCHS1, SMG1P4, BMS1P8, HMGN4, TMEM245, RPL7L1P9, RP3-347M6.2, CNTNAP3P2, NOP56, MEDAG, AMFR, PRKAG2, AMOTL2, KLHL42, MYL9, HTT, PTPRQ, ADGRF5, SAMD4A

Transcription factor: ZHX3 (zinc fingers and homeoboxes 3)
